PMC7136968-EMMM-12-e11466-s004.xlsx-GeneSets-CAF Up - Skin RDEB-SCC CAF Vs Dermal Fb - GSE37738
Homo sapiens, Enrichr library Rummagene signatures

Study: PMC7136968, GSE37738
Set type: gene sets mined from supplementary tables of open-access papers
Resource: https://rummagene.com/

Labelled up (287):
ABHD2 ABTB2 ACTN1 ADAM19 ADAMTS6 ALOX5AP AMIGO2 AMZ1 ANKH ANO1 ANTXR1 APBB2 ARHGAP31 ATP10A ATP10D ATP13A2 ATP6V1G3 AZIN2 BACE2 BCAT1 BDNF BHLHE40 BNC1 BOK C3AR1
CABP1 CADPS CALB2 CALD1 CCDC85C CCN1 CCN2 CCN4 CDC42BPB CDC42EP3 CDH13 CDH2 CDH4 CDKN2A CDKN2B CELSR1 CHPF CHST5 CHST6 CLIC4 CLN8 CMKLR1 COL10A1 COL11A1 COL12A1
COL4A1 COL4A2 COL4A4 COL5A1 COL8A2 CPNE7 CRIM1 CSNK2A1 CSNK2A3 CSRNP1 CSRP1 CSRP2 CST6 CSTA DACT1 DAP DCBLD1 DCLK2 DDAH1 DMD DNAH5 DOK7 DSP DUSP26 DUSP7
DYNC1I1 DYSF EGR2 EGR3 ELFN2 ENC1 ENPP1 EPHA2 EVI2A EXTL1 FADS3 FAM167A FAM43A FAT1 FCRLA FGF1 FGF2 FN1 FSTL3 FTSJ1 FZD8 GALNT10 GALNT18 GDF15 GDF6
GDNF GLS GPT2 GRAMD2B GTF2IRD1 HBEGF HGSNAT HOXA11 HOXD10 HOXD11 HSD17B6 ICAM5 IER3 IFITM10 IGFBP3 IGFBP7 IL11 IL27RA IL6 INHBA ISLR2 ITGA11 ITGA3 ITGA4 ITGA6
ITGB2 JPH2 KCNG1 KCNK6 KIAA1549 KIAA1549L KIAA2012 KIF26B KLF5 KLHDC7B KLHL15 KLK1 KRT18 KRT19 KRT80 KRTAP1-1 KRTAP1-3 KRTAP1-4 KRTAP1-5 LAMA1 LIF LIPG LOXL2 LOXL4 LRRN3
MET MICAL2 MLLT11 MNMIP1 MOK MPRIP MRAS MS4A5 MSC MT1X MT2A MYH9 NCF2 NDFIP2 NEK7 NMNAT2 NOTCH3 NPAS1 NRCAM NRG1 NRP2 NRXN3 NTF3 NTM NUAK1
OPCML OR8B8 OXTR P2RX5 PAWR PCDHA11 PCED1B PDE11A PDE1C PDE4B PDGFC PDLIM5 PDLIM7 PDXK PIK3CD PLOD2 PLPP4 PLXNA2 PMEPA1 PPP1R13L PRAG1 PRKCA PRR5L PTK2B PTPRB
PTPRD PTPRE PTPRF PTPRR PYCR1 RAMP1 RASAL2 RASSF7 RCAN1 RESP18 RFLNA RFLNB RHOB RNF128 RNF185 RTKN2 SAA1 SAA2 SALL4 SCHIP1 SCN9A SEC11C SEC14L2 SEMA7A SERINC5
SERPINE1 SEZ6L2 SH3PXD2A SH3RF1 SIK1 SIPA1L1 SLC12A8 SLC16A3 SLC1A4 SLC20A1 SLC22A15 SLC31A1 SLC38A5 SLC4A4 SLC7A5 SLC8A1 SLC9A7 SMYD3 SORBS2 SORT1 SPECC1 SPOCK1 SPP1 SRGN SSR3
SSTR1 STEAP3 SULF1 SYNGR2 SYNGR4 SYT12 TAGLN TBC1D2 TBC1D24 TEK TEKT4 TENM3 TIMP3 TLL2 TMEM130 TMEM190 TMEM59L TNFRSF12A TNFSF4 TNS1 TOR4A TPM1 TPST2 TRIB3 TSC22D3
UACA UCK2 UNC5B VLDLR VNN1 VPS53 VSTM2L WNK4 WNT5A WWC2 ZNF281 ZNF365
